Organism: Homo sapiens
Source: KEA3, KinomeScan library
Content: kinases bound by a drug in KINOMEscan assays

Kinases bound (72):
EPHA5, LYN, CSF1R, EPHB6, ABL2, CDK11B, EPHB4, PGFRA, KKCC1, ERBB4, EPHA8, EPHA3, EPHA6, EPHB2, NEK5, FRK, BLK, SIK1, ABL1, PFCDPK1, LRRK2, NLK, FYN, FLT4, TXK,
MK11, SRMS, MK09, TIE1, MK13, CSK, CDK11A, DDR2, TNNI3K, YES1, FES, RPS6KA6, MK12, EPHB1, MP2K5, KIT, MK14, CDK8, CIT, VGFR2, CDK19, NTRK3, BRAF, HCK, EPHB3,
EPHA1, RIPK2, EPHA2, MAP3K7, SRC, MINK1, EPHA4, MAP3K19, DDR1, VGFR1, RAF1, CAMKK2, LCK, MAP4K4, MAP3K20, STK10, TNIK, PGFRB, FLT3, FGR, RET, EGFR

Set: AZ-628
